Set: LUNG SMALL CELL CARCINOMA
Species: Homo sapiens
Database: Enrichr library Jensen DISEASES Experimental 2025
Set type: genes associated with a disease
Resource: http://diseases.jensenlab.org/

Genes (13):
ADAMTS7, BRCA2, CHRNA3, CHRNA5, CHRNB4, FRY, HYKK, IREB2, MORF4L1, N4BP2L1, N4BP2L2, PSMA4, ZAR1L
